Organism: Homo sapiens
Source: miEAA, GO Annotations indirect mature

microRNAs (320):
hsa-miR-4292, hsa-miR-4667-3p, hsa-miR-500b-5p, hsa-miR-6817-3p, hsa-miR-186-5p, hsa-miR-6862-3p, hsa-miR-4430, hsa-miR-181c-5p, hsa-miR-218-1-3p, hsa-miR-3689a-5p, hsa-miR-27b-3p, hsa-miR-5092, hsa-miR-6822-5p, hsa-miR-29b-3p, hsa-miR-143-5p, hsa-miR-1914-3p, hsa-miR-548f-5p, hsa-miR-6895-3p, hsa-miR-7158-3p, hsa-miR-3171, hsa-miR-1286, hsa-miR-122-5p, hsa-miR-146b-5p, hsa-miR-5693, hsa-miR-548aj-5p,
hsa-miR-1910-3p, hsa-miR-5705, hsa-miR-4502, hsa-miR-6133, hsa-miR-133a-5p, hsa-miR-767-3p, hsa-miR-3153, hsa-miR-6876-5p, hsa-miR-3681-3p, hsa-miR-4524a-3p, hsa-miR-6783-5p, hsa-miR-4722-5p, hsa-miR-423-5p, hsa-miR-3189-3p, hsa-miR-548aw, hsa-miR-4302, hsa-miR-1343-3p, hsa-miR-27a-3p, hsa-miR-3652, hsa-miR-4284, hsa-miR-1307-3p, hsa-miR-8082, hsa-miR-145-3p, hsa-miR-6844, hsa-miR-500b-3p,
hsa-miR-181d-5p, hsa-miR-34a-3p, hsa-miR-20a-5p, hsa-miR-548m, hsa-miR-141-5p, hsa-miR-1-3p, hsa-miR-143-3p, hsa-miR-4424, hsa-miR-3689b-5p, hsa-miR-1827, hsa-miR-6842-3p, hsa-miR-5011-5p, hsa-miR-548at-5p, hsa-miR-6731-5p, hsa-miR-5007-3p, hsa-miR-4308, hsa-miR-26b-3p, hsa-miR-140-3p, hsa-miR-379-5p, hsa-miR-29b-1-5p, hsa-miR-7977, hsa-miR-8057, hsa-miR-1305, hsa-miR-5697, hsa-miR-4797-5p,
hsa-miR-3158-3p, hsa-miR-3202, hsa-miR-4804-3p, hsa-miR-30e-3p, hsa-miR-4293, hsa-miR-659-3p, hsa-miR-153-5p, hsa-miR-6741-3p, hsa-miR-6760-5p, hsa-miR-6858-5p, hsa-miR-5196-3p, hsa-miR-500a-5p, hsa-miR-10b-5p, hsa-miR-4693-5p, hsa-miR-3941, hsa-miR-7110-3p, hsa-miR-1253, hsa-miR-3928-3p, hsa-miR-124-3p, hsa-miR-629-5p, hsa-miR-6741-5p, hsa-miR-362-5p, hsa-miR-3924, hsa-miR-4633-3p, hsa-miR-148b-3p,
hsa-miR-6746-5p, hsa-miR-627-3p, hsa-miR-106b-5p, hsa-miR-24-3p, hsa-miR-5680, hsa-miR-6805-5p, hsa-miR-455-3p, hsa-miR-877-5p, hsa-miR-8052, hsa-miR-4638-5p, hsa-miR-6776-5p, hsa-miR-1304-5p, hsa-miR-193a-3p, hsa-miR-1277-5p, hsa-miR-653-5p, hsa-miR-212-5p, hsa-miR-325, hsa-miR-6834-5p, hsa-miR-628-3p, hsa-miR-539-5p, hsa-miR-744-5p, hsa-miR-361-5p, hsa-miR-30a-5p, hsa-miR-10a-5p, hsa-miR-7162-3p,
hsa-miR-4451, hsa-miR-6499-3p, hsa-miR-6131, hsa-miR-3124-3p, hsa-miR-18a-3p, hsa-miR-1304-3p, hsa-miR-5100, hsa-miR-519d-3p, hsa-miR-4768-3p, hsa-miR-6765-3p, hsa-miR-93-5p, hsa-miR-4633-5p, hsa-miR-298, hsa-miR-99a-3p, hsa-miR-6849-3p, hsa-miR-6739-5p, hsa-miR-4644, hsa-miR-5589-5p, hsa-miR-2276-3p, hsa-miR-6852-5p, hsa-miR-4690-3p, hsa-miR-6894-3p, hsa-let-7a-5p, hsa-miR-892a, hsa-miR-1470,
hsa-miR-8485, hsa-miR-939-3p, hsa-miR-4802-5p, hsa-miR-218-5p, hsa-miR-548e-5p, hsa-miR-4784, hsa-miR-548g-5p, hsa-miR-4534, hsa-miR-603, hsa-miR-4712-3p, hsa-miR-34a-5p, hsa-miR-516a-5p, hsa-miR-4653-3p, hsa-miR-3622a-3p, hsa-miR-138-5p, hsa-miR-619-5p, hsa-miR-3150b-3p, hsa-miR-203b-3p, hsa-miR-409-3p, hsa-miR-20b-5p, hsa-miR-129-5p, hsa-miR-133a-3p, hsa-miR-4318, hsa-miR-3915, hsa-miR-190a-3p,
hsa-miR-6814-5p, hsa-miR-6733-5p, hsa-miR-562, hsa-miR-6856-5p, hsa-miR-6868-3p, hsa-miR-4720-3p, hsa-miR-6514-3p, hsa-miR-491-3p, hsa-miR-26b-5p, hsa-miR-487a-3p, hsa-miR-6873-5p, hsa-miR-181a-5p, hsa-miR-339-5p, hsa-miR-3135b, hsa-miR-761, hsa-miR-3184-5p, hsa-miR-544b, hsa-miR-4684-5p, hsa-miR-185-5p, hsa-miR-4469, hsa-miR-6874-5p, hsa-miR-6783-3p, hsa-miR-5787, hsa-miR-4697-3p, hsa-miR-3127-3p,
hsa-miR-150-5p, hsa-miR-1266-3p, hsa-miR-636, hsa-miR-484, hsa-miR-6127, hsa-miR-365b-5p, hsa-miR-155-5p, hsa-miR-5707, hsa-miR-6770-5p, hsa-miR-548x-5p, hsa-miR-3622b-3p, hsa-miR-4267, hsa-miR-4306, hsa-miR-4505, hsa-miR-4704-3p, hsa-let-7c-3p, hsa-miR-22-3p, hsa-miR-6873-3p, hsa-miR-6130, hsa-miR-4649-3p, hsa-miR-320a-3p, hsa-miR-6750-5p, hsa-miR-3689f, hsa-miR-29c-3p, hsa-miR-5584-5p,
hsa-miR-9500, hsa-miR-4290, hsa-miR-676-5p, hsa-miR-362-3p, hsa-miR-6734-5p, hsa-miR-10b-3p, hsa-miR-8080, hsa-miR-7113-3p, hsa-miR-760, hsa-miR-328-3p, hsa-miR-6756-3p, hsa-miR-377-3p, hsa-miR-593-3p, hsa-miR-1250-3p, hsa-miR-6888-5p, hsa-miR-6807-5p, hsa-miR-6088, hsa-miR-6778-3p, hsa-miR-1197, hsa-miR-512-3p, hsa-miR-4433a-3p, hsa-miR-4770, hsa-miR-219b-3p, hsa-miR-148a-3p, hsa-miR-16-5p,
hsa-let-7b-5p, hsa-miR-1468-3p, hsa-miR-1226-5p, hsa-miR-216a-3p, hsa-miR-1306-5p, hsa-miR-3921, hsa-miR-125b-5p, hsa-miR-191-3p, hsa-miR-3689e, hsa-miR-6822-3p, hsa-miR-485-3p, hsa-miR-6732-3p, hsa-miR-873-5p, hsa-miR-6742-3p, hsa-miR-27b-5p, hsa-miR-6129, hsa-miR-6796-3p, hsa-miR-4650-3p, hsa-miR-335-5p, hsa-miR-4510, hsa-miR-6769a-3p, hsa-miR-31-5p, hsa-miR-6500-5p, hsa-miR-329-3p, hsa-miR-4421,
hsa-miR-539-3p, hsa-miR-8085, hsa-miR-3529-5p, hsa-miR-5692a, hsa-miR-4728-3p, hsa-miR-6738-5p, hsa-miR-365a-5p, hsa-miR-423-3p, hsa-miR-4653-5p, hsa-miR-7158-5p, hsa-miR-6890-3p, hsa-miR-6511a-5p, hsa-miR-6818-3p, hsa-miR-92a-3p, hsa-miR-133b, hsa-miR-152-3p, hsa-miR-3942-3p, hsa-miR-3159, hsa-miR-154-3p, hsa-miR-1237-3p, hsa-miR-1247-3p, hsa-miR-4689, hsa-miR-6791-5p, hsa-miR-8055, hsa-miR-6749-3p,
hsa-miR-128-3p, hsa-let-7c-5p, hsa-miR-4708-5p, hsa-miR-6858-3p, hsa-miR-4676-5p, hsa-miR-5685, hsa-miR-6758-5p, hsa-miR-181b-5p, hsa-miR-575, hsa-miR-4786-5p, hsa-miR-3199, hsa-miR-4262, hsa-miR-145-5p, hsa-miR-99b-3p, hsa-miR-4275, hsa-miR-5194, hsa-miR-17-5p, hsa-miR-5699-3p, hsa-miR-4476, hsa-miR-642a-5p

microRNA set: metalloaminopeptidase activity (GO:0070006)
